Organism: Rattus norvegicus
Source: Gene Ontology annotations
Aspect: molecular function
Evidence codes: IBA biological aspect of ancestor; IDA direct assay; IEA electronic annotation; ISO sequence orthology

Genes annotated directly (8):
- Llgl1 (LLGL scribble cell polarity complex component 1): enables, IBA
- Nherf1 (NHERF family PDZ scaffold protein 1): enables, IDA PMID:21598299
- Gcsam (germinal center-associated, signaling and motility): enables, IEA; ISO
- Stxbp5l (syntaxin binding protein 5L): enables, IBA
- Gsn (gelsolin): enables, ISO
- Shroom4 (shroom family member 4): enables, IEA; ISO
- Shroom1 (shroom family member 1): enables, IEA; ISO
- Stxbp5 (syntaxin binding protein 5): enables, IBA

Further genes annotated to more specific terms (1):
- Limch1 (LIM and calponin homology domains 1)

GO term: myosin II binding
Binding to a class II myosin, any member of the class of 'conventional' double-headed myosins that includes muscle myosin.
Identifier: GO:0045159
Parent terms: is a myosin binding
Child terms with annotated genes: myosin II heavy chain binding (1)
